# ribokinase activity

Organism: Homo sapiens
Source: Gene Ontology annotations
Aspect: molecular function
Evidence codes: EXP inferred from experiment; IBA biological aspect of ancestor; IEA electronic annotation; TAS traceable author statement

Catalysis of the reaction: ATP + D-ribose = ADP + D-ribose 5-phosphate.

Genes annotated directly (1):
- RBKS (ribokinase): enables, EXP PMID:17585908; TAS; IEA; IBA

Identifier: GO:0004747
Parent terms: is a phosphotransferase activity, alcohol group as acceptor; is a carbohydrate kinase activity
